Relations of Homo sapiens LINC01108 in curated interaction databases, through Pathway Commons

LINC01108 interacts with VIRMA (BioGRID) [PMID 29507755].